Organism: Xenopus tropicalis
Source: Alliance of Genome Resources disease annotations (part 1 of 2)
Evidence codes: IEA electronic annotation

Associated genes (458):
- a2mb: marker via orthology, IEA based on A2m (Rno)
- abca1: marker via orthology, IEA based on ABCA1 (Hsa); IEA based on Abca1 (Rno)
- abcc3: marker via orthology, IEA based on Abcc3 (Rno)
- abce1: marker via orthology, IEA based on ABCE1 (Hsa)
- ace: implicated via orthology, IEA based on ACE (Hsa)
- acer3: marker via orthology, IEA based on ACER3 (Hsa)
- adipoq: implicated via orthology, IEA based on ADIPOQ (Hsa)
- ak3: marker via orthology, IEA based on AK3 (Hsa)
- akr1b1: marker via orthology, IEA based on AKR1B1 (Hsa), Akr1b1 (Rno)
- akt1: marker via orthology, IEA based on Akt1 (Rno); IEA based on AKT1 (Hsa)
- akt2: marker via orthology, IEA based on Akt2 (Rno)
- alb: implicated via orthology, IEA based on ALB (Hsa) | marker via orthology, IEA based on AFP (Hsa), ALB (Hsa), Afp (Rno); IEA based on ALB (Hsa); IEA based on AFP (Hsa)
- aldh2: implicated via orthology, IEA based on ALDH2 (Hsa) | marker via orthology, IEA based on ALDH2 (Hsa)
- aldh7a1: marker via orthology, IEA based on ALDH7A1 (Hsa)
- aldoc: marker via orthology, IEA based on Aldoc (Rno)
- alx4: marker via orthology, IEA based on ALX4 (Hsa), Alx4 (Rno) | implicated via orthology, IEA based on ALX4 (Hsa)
- anxa10: marker via orthology, IEA based on ANXA10 (Hsa)
- anxa2: marker via orthology, IEA based on ANXA2 (Hsa)
- anxa6: marker via orthology, IEA based on ANXA6 (Hsa)
- apc: implicated via orthology, IEA based on APC (Hsa), Apc (Mmu)
- apex1: marker via orthology, IEA based on Apex1 (Rno)
- apoa1: marker via orthology, IEA based on APOA1 (Hsa)
- apoa4: marker via orthology, IEA based on APOA4 (Hsa)
- apoc1: marker via orthology, IEA based on APOC1 (Hsa)
- aprt: marker via orthology, IEA based on Aprt (Rno)
- arg1: implicated via orthology, IEA based on ARG1 (Hsa) | marker via orthology, IEA based on ARG1 (Hsa)
- arhgap44: marker via orthology, IEA based on ARHGAP44 (Hsa)
- arid1a: marker via orthology, IEA based on ARID1A (Hsa) | implicated via orthology, IEA based on ARID1A (Hsa)
- arid2: marker via orthology, IEA based on ARID2 (Hsa) | implicated via orthology, IEA based on ARID2 (Hsa)
- arrb2: marker via orthology, IEA based on Arrb2 (Rno)
- asl: marker via orthology, IEA based on ASL (Hsa)
- asns: marker via orthology, IEA based on Asns (Rno)
- aspm: marker via orthology, IEA based on ASPM (Hsa)
- ass1: implicated via orthology, IEA based on ASS1 (Hsa) | marker via orthology, IEA based on ASS1 (Hsa)
- atg101: marker via orthology, IEA based on ATG101 (Hsa)
- atp5pb: marker via orthology, IEA based on ATP5PB (Hsa)
- atp7b: implicated via orthology, IEA based on Atp7b (Rno)
- axin1: implicated via orthology, IEA based on AXIN1 (Hsa) | marker via orthology, IEA based on AXIN1 (Hsa)
- axin2: marker via orthology, IEA based on AXIN2 (Hsa)
- azgp1 (provisional): implicated via orthology, IEA based on HFE (Hsa) | marker via orthology, IEA based on HFE (Hsa)
- azin1: implicated via orthology, IEA based on AZIN1 (Hsa)
- banf1: marker via orthology, IEA based on BANF1 (Hsa), Banf1 (Rno)
- bax: marker via orthology, IEA based on Bax (Rno)
- bcl2: marker via orthology, IEA based on Bcl2 (Rno)
- bcl2l1: marker via orthology, IEA based on Bcl2l1 (Rno)
- bcorl1: marker via orthology, IEA based on BCORL1 (Hsa)
- becn1: implicated via orthology, IEA based on becn1 (Dre)
- bhmt (betaine--homocysteine S-methyltransferase): marker via orthology, IEA based on BHMT (Hsa); IEA based on BHMT2 (Hsa)
- birc2 (baculoviral IAP repeat containing 2): marker via orthology, IEA based on BIRC3 (Hsa) | implicated via orthology, IEA based on BIRC3 (Hsa)
- blzf1: marker via orthology, IEA based on BLZF1 (Hsa)
- bmi1: implicated via orthology, IEA based on BMI1 (Hsa)
- c3: marker via orthology, IEA based on C3 (Rno)
- ca12: marker via orthology, IEA based on CA12 (Hsa)
- ca9: marker via orthology, IEA based on CA9 (Hsa)
- cab39: marker via orthology, IEA based on CAB39 (Hsa) | implicated via orthology, IEA based on CAB39 (Hsa)
- cad: marker via orthology, IEA based on Cad (Rno)
- cadm1: marker via orthology, IEA based on Cadm1 (Rno)
- cadm2: marker via orthology, IEA based on CADM2 (Hsa)
- calr (calreticulin): marker via orthology, IEA based on CALR (Hsa) | implicated via orthology, IEA based on CALR (Hsa)
- camk2n1: marker via orthology, IEA based on CAMK2N1 (Hsa)
- camk2n2: marker via orthology, IEA based on CAMK2N1 (Hsa)
- capn3: marker via orthology, IEA based on Capn3 (Rno)
- carm1: marker via orthology, IEA based on Carm1 (Rno)
- casp10: marker via orthology, IEA based on Casp8 (Rno)
- casp3.2: marker via orthology, IEA based on Casp3 (Rno)
- casp8: implicated via orthology, IEA based on CASP8 (Hsa) | marker via orthology, IEA based on Casp8 (Rno)
- casp9 (caspase 9): marker via orthology, IEA based on Casp9 (Rno)
- cat: implicated via orthology, IEA based on CAT (Hsa)
- cat.2 (catalase, gene 2): implicated via orthology, IEA based on CAT (Hsa)
- cat.3: implicated via orthology, IEA based on CAT (Hsa)
- cbfb: marker via orthology, IEA based on CBFB (Hsa)
- cbl: marker via orthology, IEA based on CBL (Hsa)
- cbx2: marker via orthology, IEA based on CBX2 (Hsa)
- cbx4: implicated via orthology, IEA based on CBX4 (Hsa) | marker via orthology, IEA based on CBX4 (Hsa)
- cbx7 (chromobox 7): marker via orthology, IEA based on CBX7 (Hsa)
- ccl5: implicated via orthology, IEA based on CCL5 (Hsa)
- ccnd1 (cyclin D1): implicated via orthology, IEA based on CCND1 (Hsa)
- ccnd2: implicated via orthology, IEA based on CCND2 (Hsa) | marker via orthology, IEA based on CCND2 (Hsa)
- ccne1: marker via orthology, IEA based on Ccne1 (Rno)
- ccng1: marker via orthology, IEA based on CCNG1 (Hsa); IEA based on Ccng1 (Rno) | implicated via orthology, IEA based on CCNG1 (Hsa), Ccng1 (Rno)
- cd274: marker via orthology, IEA based on CD274 (Hsa)
- cd68: marker via orthology, IEA based on CD68 (Hsa)
- cdca8: marker via orthology, IEA based on CDCA8 (Hsa)
- cdh1 (cadherin 1, type 1): implicated via orthology, IEA based on CDH1 (Hsa), Cdh1 (Rno) | marker via orthology, IEA based on CDH1 (Hsa)
- cdh3: marker via orthology, IEA based on CDH1 (Hsa) | implicated via orthology, IEA based on CDH1 (Hsa), Cdh1 (Rno)
- cdk1: marker via orthology, IEA based on CDK1 (Hsa)
- cdk12: marker via orthology, IEA based on CDK12 (Hsa)
- cdk13: implicated via orthology, IEA based on CDK13 (Hsa)
- cdk4: marker via orthology, IEA based on Cdk4 (Rno)
- cdkn1a: implicated via orthology, IEA based on Cdkn1a (Mmu)
- cdkn2b: marker via orthology, IEA based on CDKN2A (Hsa)
- cdknx: marker via orthology, IEA based on CDKN1C (Hsa)
- cebpb: marker via orthology, IEA based on CEBPB (Hsa)
- cenpa (centromere protein A): marker via orthology, IEA based on CENPA (Hsa)
- cep164: implicated via orthology, IEA based on CEP164 (Hsa)
- cers1: implicated via orthology, IEA based on LAG1 (Sce)
- cers2: implicated via orthology, IEA based on LAG1 (Sce)
- cers3: implicated via orthology, IEA based on LAG1 (Sce)
- cers4: implicated via orthology, IEA based on LAG1 (Sce)
- ces2.7: marker via orthology, IEA based on CES1 (Hsa)
- chd4: marker via orthology, IEA based on CHD4 (Hsa)
- chd5: marker via orthology, IEA based on CHD5 (Hsa)
- ckap4: marker via orthology, IEA based on CKAP4 (Hsa)
- cldn1: marker via orthology, IEA based on CLDN1 (Hsa), Cldn1 (Rno)
- clptm1l: implicated via orthology, IEA based on CLPTM1L (Hsa)
- col18a1: implicated via orthology, IEA based on Col18a1 (Rno)
- cops5: marker via orthology, IEA based on COPS5 (Hsa)
- cps1: marker via orthology, IEA based on CPS1 (Hsa)
- csf1r: implicated via orthology, IEA based on CSF1R (Hsa) | marker via orthology, IEA based on CSF1R (Hsa)
- csk: marker via orthology, IEA based on CSK (Hsa), Csk (Rno)
- ctla4: implicated via orthology, IEA based on CTLA4 (Hsa) | marker via orthology, IEA based on CTLA4 (Hsa)
- ctnnb1: implicated via orthology, IEA based on CTNNB1 (Hsa)
- ctsb: implicated via orthology, IEA based on Ctsb (Rno)
- ctsl: implicated via orthology, IEA based on Ctsl (Rno)
- cux1 (cut like homeobox 1): marker via orthology, IEA based on CUX1 (Hsa)
- cxcl10: marker via orthology, IEA based on CXCL10 (Hsa)
- cxcl2: implicated via orthology, IEA based on CXCL8 (Hsa) | marker via orthology, IEA based on CXCL8 (Hsa)
- cxcl8a: implicated via orthology, IEA based on CXCL8 (Hsa) | marker via orthology, IEA based on CXCL8 (Hsa)
- cxcl8a.2: marker via orthology, IEA based on CXCL8 (Hsa) | implicated via orthology, IEA based on CXCL8 (Hsa)
- cxcl8b.2: implicated via orthology, IEA based on CXCL8 (Hsa) | marker via orthology, IEA based on CXCL8 (Hsa)
- cxcl9: marker via orthology, IEA based on CXCL10 (Hsa)
- cxcr4: marker via orthology, IEA based on CXCR4 (Hsa)
- cyp26b1: marker via orthology, IEA based on CYP26B1 (Hsa)
- dab2ip: marker via orthology, IEA based on DAB2IP (Hsa)
- ddr1: marker via orthology, IEA based on DDR1 (Hsa)
- ddr2: marker via orthology, IEA based on DDR2 (Hsa)
- ddx3x: marker via orthology, IEA based on DDX3X (Hsa)
- dicer1: implicated via orthology, IEA based on DICER1 (Hsa)
- dmgdh: marker via orthology, IEA based on DMGDH (Hsa)
- dnmt3a: marker via orthology, IEA based on DNMT3A (Hsa)
- dsn1: marker via orthology, IEA based on DSN1 (Hsa)
- dynlrb1: marker via orthology, IEA based on DYNLRB1 (Hsa)
- dynlrb2 (dynein light chain roadblock-type 2): marker via orthology, IEA based on DYNLRB2 (Hsa)
- e2f1: implicated via orthology, IEA based on E2F1 (Hsa)
- efemp1: marker via orthology, IEA based on EFEMP1 (Hsa)
- eftud2: implicated via orthology, IEA based on EFTUD2 (Hsa)
- egf: implicated via orthology, IEA based on EGF (Hsa)
- egfr: marker via orthology, IEA based on EGFR (Hsa)
- enah (ENAH, actin regulator): marker via orthology, IEA based on ENAH (Hsa)
- eng: marker via orthology, IEA based on Eng (Rno)
- ep300 (E1A binding protein p300): marker via orthology, IEA based on Ep300 (Rno)
- epcam: marker via orthology, IEA based on EPCAM (Hsa)
- epo: marker via orthology, IEA based on EPO (Hsa)
- epx: implicated via orthology, IEA based on MPO (Hsa)
- erbb3: marker via orthology, IEA based on ERBB3 (Hsa)
- erbb4: implicated via orthology, IEA based on ERBB4 (Hsa)
- ercc1: marker via orthology, IEA based on ERCC1 (Hsa)
- ercc2: implicated via orthology, IEA based on ERCC2 (Hsa)
- ern1 (endoplasmic reticulum to nucleus signaling 1): implicated via orthology, IEA based on ERN1 (Hsa)
- ezh2: implicated via orthology, IEA based on EZH2 (Hsa) | marker via orthology, IEA based on EZH2 (Hsa)
- f2: marker via orthology, IEA based on F2 (Hsa)
- fas: marker via orthology, IEA based on FAS (Hsa), Fas (Rno)
- faslg (Fas ligand): marker via orthology, IEA based on FASLG (Hsa)
- fbxo11: marker via orthology, IEA based on FBXO11 (Hsa)
- fes: implicated via orthology, IEA based on FES (Hsa)
- fgf19: implicated via orthology, IEA based on FGF19 (Hsa)
- fgfr1: implicated via orthology, IEA based on FGFR1 (Hsa)
- fgfr2: implicated via orthology, IEA based on FGFR2 (Hsa)
- fgfr4: marker via orthology, IEA based on FGFR4 (Hsa)
- fhit: implicated via orthology, IEA based on Fhit (Rno)
- flt3: implicated via orthology, IEA based on FLT3 (Hsa)
- fosl2: marker via orthology, IEA based on FOSL2 (Hsa)
- foxa1: implicated via orthology, IEA based on FOXA1 (Hsa) | marker via orthology, IEA based on FOXA1 (Hsa)
- foxm1: implicated via orthology, IEA based on Foxm1 (Mmu)
- foxo1: marker via orthology, IEA based on FOXO1 (Hsa)
- foxp1: marker via orthology, IEA based on Foxp1 (Rno)
- foxp3: marker via orthology, IEA based on FOXP3 (Hsa)
- fthi: marker via orthology, IEA based on Fth1 (Rno)
- fubp1 (far upstream element binding protein 1): marker via orthology, IEA based on FUBP1 (Hsa)
- g6pc1 (glucose-6-phosphatase, catalytic subunit 1, gene 1): implicated via orthology, IEA based on G6PC1 (Hsa)
- g6pc1.2: implicated via orthology, IEA based on G6PC1 (Hsa)
- g6pc1.3: implicated via orthology, IEA based on G6PC1 (Hsa)
- g6pd: marker via orthology, IEA based on G6pd (Rno); IEA based on G6PD (Hsa)
- gc: implicated via orthology, IEA based on GC (Hsa) | marker via orthology, IEA based on Gc (Rno)
- ggt1 (gamma-glutamyltransferase 1): marker via orthology, IEA based on GGT1 (Hsa)
- gjb2: implicated via orthology, IEA based on Gjb2 (Rno)
- gmps: marker via orthology, IEA based on Gmps (Rno)
- gnmt: implicated via orthology, IEA based on Gnmt (Mmu)
- golm1: marker via orthology, IEA based on GOLM1 (Hsa)
- gpc1: marker via orthology, IEA based on GPC1 (Hsa)
- gpc3: marker via orthology, IEA based on GPC3 (Hsa) | implicated via orthology, IEA based on Gpc3 (Rno)
- gpx1: implicated via orthology, IEA based on GPX1 (Hsa)
- gpx3: marker via orthology, IEA based on GPX3 (Hsa) | implicated via orthology, IEA based on GPX3 (Hsa)
- grb7: marker via orthology, IEA based on GRB7 (Hsa)
- gstm1: implicated via orthology, IEA based on GSTM1 (Hsa)
- gstt1: implicated via orthology, IEA based on GSTT1 (Hsa)
- hamp: implicated via orthology, IEA based on HAMP (Hsa), Hamp (Rno)
- hdac2: marker via orthology, IEA based on HDAC2 (Hsa)
- hdac4: marker via orthology, IEA based on HDAC4 (Hsa)
- hif1a: implicated via orthology, IEA based on Hif1a (Rno) | marker via orthology, IEA based on HIF1A (Hsa)
- hnf1a: implicated via orthology, IEA based on HNF1A (Hsa), Hnf1a (Rno)
- hnf4a: marker via orthology, IEA based on HNF4A (Hsa), Hnf4a (Rno)
- hnrnpa1: marker via orthology, IEA based on HNRNPA1 (Hsa)
- hnrnpa2b1: marker via orthology, IEA based on HNRNPA2B1 (Hsa), Hnrnpa2b1 (Rno)
- hnrnpab: implicated via orthology, IEA based on HNRNPAB (Hsa)
- hnrnpd: marker via orthology, IEA based on HNRNPD (Hsa), Hnrnpd (Rno)
- hnrnph1: marker via orthology, IEA based on HNRNPH1 (Hsa)
- hnrnpl (heterogeneous nuclear ribonucleoprotein L): implicated via orthology, IEA based on HNRNPL (Hsa)
- hprt1: marker via orthology, IEA based on Hprt1 (Rno)
- hras: implicated via orthology, IEA based on HRAS (Hsa)
- htra1 (htra serine peptidase 1): marker via orthology, IEA based on HTRA1 (Hsa)
- htra4 (htra serine peptidase 4): marker via orthology, IEA based on HTRA1 (Hsa)
- idh2: marker via orthology, IEA based on IDH2 (Hsa)
- ier2: marker via orthology, IEA based on IER2 (Hsa)
- ifnl3 (interferon lambda 3 gene 1): implicated via orthology, IEA based on IFNL1 (Hsa)
- ifnl3.4: implicated via orthology, IEA based on IFNL1 (Hsa)
- igf1r: implicated via orthology, IEA based on IGF1R (Hsa)
- igf2 (insulin like growth factor 2): marker via orthology, IEA based on Igf2 (Rno) | implicated via orthology, IEA based on IGF2 (Hsa)
- igf2r: implicated via orthology, IEA based on IGF2R (Hsa)
- ikbkg: marker via orthology, IEA based on IKBKG (Hsa)
- ikzf1: marker via orthology, IEA based on IKZF1 (Hsa)
- il10: implicated via orthology, IEA based on IL10 (Hsa), Il10 (Rno)
- il15ra: marker via orthology, IEA based on IL15RA (Hsa)
- il18: implicated via orthology, IEA based on IL18 (Hsa) | marker via orthology, IEA based on IL18 (Hsa)
- il18r1: marker via orthology, IEA based on IL18R1 (Hsa)
- il1b: implicated via orthology, IEA based on IL1B (Hsa)
- il6: implicated via orthology, IEA based on IL6 (Hsa) | marker via orthology, IEA based on Il6 (Rno)
- il6st: marker via orthology, IEA based on Il6st (Rno)
- ing3: implicated via orthology, IEA based on Ing3 (Rno)
- ing4: implicated via orthology, IEA based on YNG2 (Sce)
- ing5: implicated via orthology, IEA based on YNG2 (Sce)
- insr: implicated via orthology, IEA based on Insr (Rno) | marker via orthology, IEA based on INSR (Hsa), Insr (Rno)
- iqgap2 (IQ motif containing GTPase activating protein 2): implicated via orthology, IEA based on Iqgap2 (Mmu)
- itih4: marker via orthology, IEA based on ITIH4 (Hsa)
- jag1: marker via orthology, IEA based on JAG1 (Hsa)
- jak1: implicated via orthology, IEA based on JAK1 (Hsa)
- jak2 (Janus kinase 2 (a protein tyrosine kinase)): marker via orthology, IEA based on JAK2 (Hsa), Jak2 (Rno) | implicated via orthology, IEA based on Jak2 (Rno)
- jund: marker via orthology, IEA based on JUND (Hsa)
- kat2b: marker via orthology, IEA based on KAT2B (Hsa)
- kcnh1: marker via orthology, IEA based on KCNH1 (Hsa)
- kdm1a: marker via orthology, IEA based on KDM1A (Hsa)
- kdm3a: marker via orthology, IEA based on KDM3A (Hsa)
- kdm5c: marker via orthology, IEA based on KDM5C (Hsa)
- kdm6a: implicated via orthology, IEA based on KDM6A (Hsa)
- kdr: marker via orthology, IEA based on KDR (Hsa) | implicated via orthology, IEA based on KDR (Hsa)
- kif1b: implicated via orthology, IEA based on KIF1B (Hsa) | marker via orthology, IEA based on KIF1B (Hsa)
- klf4 (KLF transcription factor 4): marker via orthology, IEA based on KLF4 (Hsa) | implicated via orthology, IEA based on KLF4 (Hsa)
- kmt2b: implicated via orthology, IEA based on KMT2B (Hsa)
- kras: marker via orthology, IEA based on KRAS (Hsa) | implicated via orthology, IEA based on Kras (Rno)
- krt18: implicated via orthology, IEA based on Krt18 (Mmu)
- lep: marker via orthology, IEA based on LEP (Hsa), Lep (Rno) | implicated via orthology, IEA based on LEP (Hsa), Lep (Rno)
- lepr: implicated via orthology, IEA based on LEPR (Hsa)
- LOC100329164: implicated via orthology, IEA based on IFNL1 (Hsa)
- LOC100485927: implicated via orthology, IEA based on TLR2 (Hsa)

Disease: hepatocellular carcinoma
A liver carcinoma that has material basis in undifferentiated hepatocytes and located in the liver.
Identifier: DOID:684
Synonyms: adult liver cancer; adult liver cancers; HCC; hepatocellular cancer; hepatocellular cancers; hepatocellular carcinomas
Parent terms: is a adenocarcinoma; is a liver carcinoma
Child terms with annotated genes: Ruijs-Aalfs syndrome (1); fibrolamellar carcinoma (4); hepatocellular clear cell carcinoma (5); aflatoxins-related hepatocellular carcinoma (3)
